ZFP91 (ZFP91 zinc finger protein, atypical E3 ubiquitin ligase)
Homo sapiens, ChEA3 tissue library, lung

Content: genes co-expressed with the factor in samples of this tissue

Co-expressed genes (300):
PTPN11, SSRP1, RAD23B, YWHAG, EPRS1, BAZ1B, IPO7, CLTC, LARP1, XPO1, IARS1, RBM27, XPO7, CKAP5, TOMM70, LRRC59, ECPAS, HSPA9, FAM199X, OCRL, ENTR1, HNRNPL, PHKA1, CAPRIN1, ANKIB1,
GANAB, EIF4G1, TEAD1, FAM120A, SENP3, GCN1, DHX9, NUP205, KIF11, USP22, SF3B3, TARS1, IPO5, SET, PKM, CAMSAP1, IARS2, CNOT1, CENPB, CAMSAP2, NONO, ARHGAP11A, FAM168B, TOPBP1, JADE3,
SMC2, KPNB1, PFN2, XPOT, SYNCRIP, CANX, UBE3C, BLTP2, YBX1, TWF1, NUP188, SMG8, DHX40, EIF4H, DDX21, KIF5B, PRC1, MTFR1, SERBP1, AP2B1, SUPT16H, SCRN1, UBQLN4, DLAT, PSAT1,
RFWD3, FAM20B, DHX33, MTA2, TSR1, MCM4, TMPO, UBFD1, EIF4B, CUL4B, UBA2, KHSRP, EIF3A, SPINDOC, GNG12, TASOR2, ADAM9, MAPK6, RPL6, SELENOI, TNPO1, PLK4, ELP1, ACLY, POFUT1,
NUDT21, HDGF, CEP55, PATL1, UBE2E1, ARHGAP35, RRP1B, TOP2A, SETD7, USP32, HDLBP, PRPF8, HSPA4, CHD8, OSBP, TSSK5P, NDC1, MLEC, NSD2, ZNF146, UBQLN1, CCT3, UBE2Q1, SRSF1, GTF3C4,
RPS17, RP11-381E24.1, RRM1, ATXN7L3, KCTD3, HMMR, HIRA, EEF1G, SMC4, CCT7, FOXK2, JPT2, TRIP12, CDC25A, RACGAP1, CHD4, DLST, DYNC1H1, CCT5, NOMO1, KMT5A, PLCB3, SMARCD1, IPO8, AARS1,
HUWE1, FANCI, TOP2B, EIF2S3, ETF1, NCAPG, ACSL3, TFAM, OXSR1, SMC1A, PANK3, NAA50, ECT2, TMX2P1, ABL1, NCKAP1, ANKRD52, GEMIN5, PPP3R1, TCF20, TRIM28, MTREX, URB2, SLC27A4, ICE1,
CCAR2, RPLP0, ZDHHC5, SRGAP2D, ARFGEF2, SPAG5, RCC2, DHX15, YWHAQ, UCK2, AC011290.5, ICMT, NACC1, U2AF2, RPL4, PPM1G, UBE2Z, SNX12, G3BP1, NUP153, MTOR, MTNAP1, AC090094.1, DHFR, FAM168A,
STRN, KIF23, LMNB2, SEPTIN8, XRCC5, AHCY, MKI67, TTK, NUP133, RABEP1, HEATR1, RPS7, CD109, ITGB1, YES1, CBX1, RUMY3, ABCF2, GNPNAT1, WASHC5, MAP4K4, FH, DNA2, ALDH18A1, TAF5L,
PAFAH1B1, STK35, BUB1B, FTSJ3, CARM1, PPP1CC, RUMY4, ADGRA3, RP11-73M18.2, DDB1, ATP13A3, ATRN, TRUB1, EIF3B, RGP1, DHX32, ADNP2, MYOF, NOLC1, CCT2, DARS2, GINS1, TEX261, KHDRBS1, CTNNA1,
KDM1A, GPR107, GALNT7, RNF40, SAE1, PSMD2, CAD, LARS1, PDCD11, CIZ1, UHMK1, PRKCA, RAB35, DNAJC13, LMNB1, SP1, RYK, TSLIG3A, MARS1, RABL6, KIF15, TRAF7, NKRF, SHCBP1, HS2ST1,
KIF14, KIF4A, HNRNPUL2-BSCL2, METAP2, RBM12, HLTF, CENPE, CENPF, ASPM, TM9SF3, DTL, ERLIN1, MED14, PIP4K2B, PVR, DHX38, ZNF300, PRPF19, SLC39A6, PBK, FAF2, IRAK1, TMED7, PTPA, PAICS
